Organism: Homo sapiens
Source: Enrichr library GeDiPNet 2023
Set type: genes associated with a disease
Resource: http://gedipnet.bicnirrh.res.in/

Genes (15):
BMPR1A, EPCAM, FAN1, FGFR1, KRAS, MLH1, MLH3, MSH2, MSH6, PIK3CA, PMS1, PMS2, RPS20, SEMA4A, TGFBR2

Gene set: Neoplasm Of Skeletal System
